Organism: Homo sapiens
Source: Enrichr library PFOCR Pathways 2023
Set type: genes read from a pathway figure of a published paper
Resource: https://pfocr.wikipathways.org/

Genes (13):
IL10 WNT5A TGFB2 HGF LIF IL6 IGF1 CHI3L1 IRAK4 LRP6 STAT3 GFPT2 C2

Gene set: PMC7541012 F2
Study: PMC7541012
